Cited2 (Cbp/p300-interacting transactivator, with Glu/Asp-rich carboxy-terminal domain, 2)
Mus musculus, TFLink, small-scale evidence

Targets (11):
- Pdk4 (pyruvate dehydrogenase kinase, isoenzyme 4): inferred by curator [TRRUST]; PMID 29087512, 24083546
- Ldhb (lactate dehydrogenase B): inferred by curator [TRRUST]; PMID 29087512, 24083546
- Mmp9 (matrix metallopeptidase 9): inferred by curator [TRRUST]; PMID 29087512, 16619037
- Pdk2 (pyruvate dehydrogenase kinase, isoenzyme 2): inferred by curator [TRRUST]; PMID 29087512, 24083546
- Fgf9 (fibroblast growth factor 9): inferred by curator [TRRUST]; PMID 29087512, 19757380
- Ldhd (lactate dehydrogenase D): inferred by curator [TRRUST]; PMID 29087512, 24083546
- Cebpa (CCAAT/enhancer binding protein alpha): inferred by curator [TRRUST]; PMID 29087512, 18358466
- Smad3 (SMAD family member 3): inferred by curator [TRRUST]; PMID 29087512, 16619037
- Pparg (peroxisome proliferator activated receptor gamma): inferred by curator [TRRUST]; PMID 29087512, 18495890
- Wnt4 (WNT family member 4): inferred by curator [TRRUST]; PMID 29087512, 19757380
- Nr5a1 (nuclear receptor subfamily 5, group A, member 1): inferred by curator [TRRUST]; PMID 29087512, 17537799
